Organism: Mus musculus
Source: Rat Genome Database disease ontology annotations
Evidence codes: IDA direct assay; IEP expression pattern; IMP mutant phenotype; ISO sequence orthology

Genes annotated directly (9):
- Ccl5 (C-C motif chemokine ligand 5): IDA PMID:12502811
- Rnasel (ribonuclease L (2', 5'-oligoisoadenylate synthetase-dependent)): severity, IMP PMID:17157346
- Ifnar1 (interferon (alpha and beta) receptor 1): exacerbates, IMP PMID:28264883
- Il21 (interleukin 21): treatment, IDA PMID:24358128
- Irf9 (interferon regulatory factor 9): exacerbates, IMP PMID:28264883
- Nfe2l2 (nuclear factor, erythroid derived 2, like 2): ameliorates, IMP PMID:31555293
- Stat4 (signal transducer and activator of transcription 4): severity, ISO PMID:22718836 | treatment, ISO PMID:22718836
- Il3 (interleukin 3): ISO PMID:21175248
- Ifng (interferon gamma): IEP PMID:10366565; IMP PMID:10366565

Disease: genital herpes
A herpes simplex that results in infection located in genital system, or located in rectum, has material basis in Human herpesvirus 1 (Simplexvirus humanalpha1) or 2 (Simplexvirus humanalpha2), which is transmitted by sexual contact. The infection has symptom sores, has symptom fever, and has symptom swollen glands.
Identifier: DOID:8704
Synonyms: genital herpes simplex; herpes genitalia; herpes genitalis; Herpes Simplex Virus Genital Infection; venereal herpes; virus-genital herpes
Parent terms: is a herpes simplex; is a Viral Sexually Transmitted Diseases
